# RNF41

Organism: Homo sapiens
Source: Enrichr library BioPlex 2017
Set type: proteins that physically interact with the named protein or belong to its complex
Resource: http://bioplex.hms.harvard.edu/

Genes (13):
- ZNF517 (zinc finger protein 517)
- IL23A (interleukin 23 subunit alpha)
- ENOPH1 (enolase-phosphatase 1)
- IFIT5 (interferon induced protein with tetratricopeptide repeats 5)
- GIP (gastric inhibitory polypeptide)
- RCN1 (reticulocalbin 1)
- TTC1 (tetratricopeptide repeat domain 1)
- CREB3 (cAMP responsive element binding protein 3)
- LCP1 (lymphocyte cytosolic protein 1)
- ARHGAP19 (Rho GTPase activating protein 19)
- BHLHA15 (basic helix-loop-helix family member a15)
- TACC1 (transforming acidic coiled-coil containing protein 1)
- ASB6 (ankyrin repeat and SOCS box containing 6)
